Set: hypertension
Species: Homo sapiens
Database: Enrichr library OMIM Disease
Set type: genes associated with a disease
Resource: http://www.omim.org/downloads

Genes (29):
ACSM3, ADD1, AGT, AGTR1, BMPR2, CPS1, CYP11B2, CYP3A5, ECE1, GNB3, HSD11B2, HYT1, HYT2, HYT3, HYT4, HYT5, HYT6, HYT7, HYT8, KCNMB1, NOS2, NOS3, NPR3, NR3C2, PDE3A,
PNMT, PTGIS, RETN, RFH1
